transforming growth factor beta production
Bos taurus, Gene Ontology annotations

The appearance of any member of the transforming growth factor-beta family of cytokines due to biosynthesis or secretion following a cellular stimulus, resulting in an increase in its intracellular or extracellular levels. Transforming growth factor-beta family members include TGF-B1, TGF-B2, and TGF-B3.

Identifier: GO:0071604
Synonyms: TGF-B production; TGF-beta production; TGFb production; TGFbeta production; transforming growth factor-beta production
Parent terms: is a cytokine production
Child terms with annotated genes: transforming growth factor beta1 production (2)
Aspect: biological process
Evidence codes: IEA electronic annotation

Genes annotated directly (2):
- LTBP1 (latent transforming growth factor beta binding protein 1): involved in, IEA
- ITGB6 (integrin subunit beta 6): involved in, IEA

Further genes annotated to more specific terms (2):
- JUN (Jun proto-oncogene, AP-1 transcription factor subunit)
- FOSL2 (FOS like 2, AP-1 transcription factor subunit)
